histone modifying activity
Drosophila melanogaster, Gene Ontology annotations

A catalytic activity that acts on a histone protein. Reversible histone modifications contribute to regulation of gene expression.

Identifier: GO:0140993
Parent terms: is a catalytic activity, acting on a protein
Child terms with annotated genes: histone acetyltransferase activity (13); histone deacetylase activity (10); histone demethylase activity (11); histone kinase activity (8); histone methyltransferase activity (37); histone ubiquitin ligase activity (1)
Aspect: molecular function
Evidence codes: IEA electronic annotation

Genes annotated directly (1):
- HDAC11 (Histone deacetylase 11): enables, IEA

Further genes annotated to more specific terms (79):
Art7, Gcn5, nej, Art3, egg, Art9, Su(var)3-9, G9a, Utx, HDAC6, NO66, Sirt4, HemK2, Art1, CG10600, Cdc7, Set8, JIL-1, Smyd4-1, trx, CG33230, Art4, Kdm3, ash1, Ada2b,
Sirt2, CG4565, Cdk1, Art6, Set2, Sirt6, CG5013, Su(var)3-3, Ntmt, Hat1, JMJD6, NSD, Kdm5, HDAC1, Tip60, HDAC3, CG1894, tefu, Sirt1, Lpt, msl-2, Kdm4A, enok, chm, Smyd4-3,
Naa60, CG32152, Sirt7, grp, E(z), trr, Smyd5, Smyd4-4, Haspin, Hmt4-20, Fib, ham, Taf1, ball, Art2, mof, Kdm2, Smyd3, Smyd4-2, Art8, gpp, Kdm4B, HDAC4, Naa40, Atac2,
Set1, aurA, JMJD5, CG10909
